Phenotype: abnormal iris stromal pigmentation
Species: Mus musculus
Database: Mouse Genome Informatics, Mammalian Phenotype annotations of single-gene genotypes
Description: any anomaly in the coloring of the framework of the iris
Identifier: MP:0005541
Parent terms: is a abnormal iris pigmentation; is a abnormal iris stroma morphology

Genes whose perturbation gives this phenotype (2):
- Col18a1 (collagen, type XVIII, alpha 1): Col18a1<tm1Hms>/Col18a1<tm1Hms> PMID:12766032
- Mitf (melanogenesis associated transcription factor): Mitf<Mi>/Mitf<+>
